Disease: neurodevelopmental disorder with speech impairment and dysmorphic facies
Species: Caenorhabditis elegans
Database: Alliance of Genome Resources disease annotations
Description: A autosomal dominant intellectual developmental disorder characterized by developmental delay associated with mild to moderately impaired intellectual development or learning difficulties, behavioral or psychiatric abnormalities, and delayed speech and language acquisition that has material basis in heterozygous mutation in the SETD1A gene on chromosome 16p11.
Identifier: DOID:0070417
Synonyms: NEDSID
Parent terms: is a autosomal dominant intellectual developmental disorder; is a Facies; is a speech disorder
Evidence codes: IEA electronic annotation

Associated genes (1):
- set-2 (Histone-lysine N-methyltransferase set-2): implicated via orthology, IEA based on SETD1A (Hsa), Set1 (Dme)
